CIC (capicua transcriptional repressor)
Homo sapiens, GTRD 20.06

Method: at least one ChIP-seq meta-cluster of the factor in the promoter, -1000 to +100 bp from the transcription start site

Bound genes (544):
AAAS, AASDH, ABHD2, AC013565.3, AC016027.1, AC016738.1, AC016831.1, AC022364.1, AC073508.3, AC083880.1, AC104534.1, AC105137.2, AC112220.2, ACAA1, ACO2, ACTA2, ADAP2, AGR2, AKT1S1, AL022323.3, AL034349.1, AL139099.4, AL365436.2, AL732314.6, ALG14,
ANAPC10, ANAPC5, ANKHD1, ANKHD1-DT, ANKHD1-EIF4EBP3, ANKRA2, ANKRD17, ANKRD34A, AP1G1, APC, APOLD1, ARHGAP1, ARHGAP32, ARL14, ARRDC3, ASB7, ATF7IP, ATP10B, ATP6V1G2, ATP6V1G2-DDX39B, BANP, BAZ2A, BMPR1B, BRD8, BTF3L4,
BUB3, C12orf57, C2CD2L, C5orf52, C8orf44, CAGE1, CALM2, CAND1, CAPZA2, CARD8, CARD8-AS1, CBX3, CBX5, CCDC124, CCDC163, CCDC91, CCT2, CDC20, CDC40, CDC42BPA, CDCA3, CDCA5, CDK8, CDKL3, CENPP,
CEP95, CIB1, CIDECP1, CIPC, CLCN3, CLDN4, CLHC1, CNOT1, CNOT2, CNPPD1, COA6, COA6-AS1, COG3, COMMD6, COPS4, COPS5, COQ7, COQ7-DT, COX7C, CRADD, CSTF3-DT, CTDSPL2, CYB561D2, DDX21, DDX47,
DDX5, DEXI, DGLUCY, DHX38, DKC1, DNAJB12, DNAJC27, DPAGT1, DPP8, DTWD1, EAF1, ECM2, EFCAB11, EGR1, EIF2A, EIF3D, EIF4B, ELF1, EMG1, EMG1-1, ENKUR, ENSG00000004866, ENSG00000174840, ENSG00000177738, ENSG00000181222,
ENSG00000186854, ENSG00000196295, ENSG00000223734, ENSG00000231170, ENSG00000237054, ENSG00000243024, ENSG00000244573, ENSG00000244879, ENSG00000249599, ENSG00000250049, ENSG00000251131, ENSG00000253552, ENSG00000253603, ENSG00000255966, ENSG00000256861, ENSG00000257545, ENSG00000258101, ENSG00000258325, ENSG00000258404, ENSG00000258704, ENSG00000259053, ENSG00000259595, ENSG00000260624, ENSG00000260806, ENSG00000262879,
ENSG00000267858, ENSG00000269921, ENSG00000270024, ENSG00000271040, ENSG00000271991, ENSG00000272086, ENSG00000272104, ENSG00000272205, ENSG00000273269, ENSG00000275359, ENSG00000275693, ENSG00000277460, ENSG00000278144, ENSG00000279754, ENSG00000282996, ENTPD1-AS1, EPB41L2, EPM2AIP1, EPS8, ERBB3, ERLIN1, ESPL1, ESYT1, FADS2, FAM161A,
FAM227B, FAM3D, FAM81A, FANCD2, FANCI, FASTKD1, FBF1, FBXL19, FBXO38, FDPS, FEN1, FER, FOXA3, FRK, GABPB1, GAPDH, GHET1, GLYCTK, GOLPH3, GON4L, GOPC, GPRC5A, GRPEL2, GTF2H1, GTF3C2,
GTF3C2-AS2, GTF3C4, H1-2, H2AC11, H2AC6, H2BC11, H4C16, H4C8, HAUS2, HAVCR2, HILPDA, HMBOX1, HMBS, HMG20A, HNRNPA1, HNRNPA2B1, HOXA10-HOXA9, HOXA13, HOXA9, HSD17B12, HYCC2, ICE2, IDH1, IFT56, IL23A,
ING4, INTS2, INTS9, ITFG2, ITGB3BP, ITK, ITPRID2, KAT14, KAZALD1, KCTD10, KDELR1, KGD4, KIAA1217, KIF14, KIF20A, KNTC1, KRT8, LAPTM4A, LARP4, LARS1, LINC01089, LINC01635, LINC01730, LINC02026, LINC02068,
LINC02499, LINC02889, LINC02901, LINS1, LIX1L-AS1, LMAN2, LOC105369885, LOC105370947, LOC124902453, LPCAT3, LRP6, LRRC28, LRRC61, LSM4, LUC7L2, MAGOHB, MALAT1, MANSC1, MARVELD2, MAT2B, MCM5, MCRS1, MCU, MED28, MED28-DT,
MED7, MEPCE, METTL6, MGST1, MGST3, MIR2113HG, MIR3912, MIR3913-1, MIR4512, MIR4754, MIR5087, MIR6076, MLH1, MMACHC, MMS22L, MPZL3, MRPL13, MRPL24, MRPL34, MRPL42, MRPS22, MSX2, MTBP, MUC13, MYG1,
MYO10, MYO1E, NAA35, NADK2, NBPF1, NDUFA2, NDUFB3, NEAT1, NET1, NFKBIL1, NFKBIZ, NGDN, NOL8, NOP16, NPM1, NPRL2, NTPCR, NUDCD3, NUP42, NUP88, OAS3, ORC6, ORMDL2, OSGEPL1, OSGEPL1-AS1,
PAFAH2, PAN2, PAPOLA, PARAIL, PCBP1, PCBP1-AS1, PDCD6IP, PEAK1, PEX11A, PEX11G, PEX19, PEX26, PFDN6, PHB2, PHF14, PHF5A, PHLDA1-AS1, PIDD1, PIGL, PIGS, PIKFYVE, PLAC8, PLS1, PMS2P3, POLD2,
POLG, POLG-DT, POLR3GL, POMP, POP4, POU2F1, PPHLN1, PPIB, PPP2R3B, PRDX6, PREPL, PRKAR2A-AS1, PRPF40B, PSMA3, PSMC3, PSMD3, PTGES3, PTTG1, RAB11A, RACK1, RAD51AP2, RANBP3, RANBP3-DT, RBM23, RBM8A,
RCHY1, RETREG2, RFC2, RIOK1, RIPK2, RN7SL1, RNF44, RNU2-2, RNU4-2, RNU5A-1, RNU5B-1, RNU5D-1, RNU5E-1, RNU5E-6P, RNU5F-1, RNU6-2, RNU7-1, RNVU1-2, RNVU1-21, RNY1, RNY1P15, RNY4, RPAIN, RPAP1, RPL21,
RPL31, RPLP2, RPS14, RPS20, RPS27A, RPS5, RSL24D1, RSRC2, RSRP1, RTEL1, RTEL1-TNFRSF6B, S100A10, SARNP, SART3, SCAMP1, SCAMP1-AS1, SCRN3, SEC24A, SEC24C, SEC24D, SECISBP2, SEMA3C, SEMA4B, SERBP1, SERP1,
SETD5, SIRT4, SLC16A10, SLC25A44, SLC30A6, SLC30A6-DT, SLC35D1, SLC38A2, SLC38A2-AS1, SLMAP, SLTM, SLU7, SMARCE1, SMCHD1, SMIM15, SNORA73A, SNORD118, SNORD13, SNORD54, SNORD95, SNRNP27, SNRPE, SNX19, SRP14, SRP14-DT,
SRP54, SRRT, SRSF5, STAMBPL1, STIP1, STK4, STK4-DT, STMN3, STRAP, STRIP1, SUGT1, SUGT1-DT, SUMF2, SYMPK, SYT11, TACO1, TAF6L, TAF7, TAX1BP1-AS1, TBC1D17, TBX3, TCERG1, TDP1, TEFM, TENT5A,
TEX9, TFAP2A, TGILR, TIMELESS, TINF2, TLN2, TMEM115, TMEM161B-DT, TMEM242, TMEM259, TMEM94, TMOD3, TNPO3, TNRC18, TP53, TP53BP1, TPI1P2, TPRKB, TRIM24, TRIM59, TRMO, TSC22D2, TTC28-AS1, TTC32, TTI2,
TUFT1, TXNDC12, TXNL4B, UBC, UBE2D3, UBE2M, UBE3B, UBR1, UPK2, UQCC1, UTP15, UTRN, VCPIP1, VPS18, VPS33A, WARS1, WASF1, WDR46, WDR55, WDR5B, WDR5B-DT, WDR74, WDR82, WDR93, WRAP53,
XPOT, YAE1, YARS2, Y_RNA, ZBTB4, ZC3H10, ZC3H15, ZCWPW1, ZFAND2B, ZFPL1, ZFYVE1, ZMAT2, ZMIZ2, ZNF335, ZNF408, ZNF460, ZNF460-AS1, ZNF770, ZNF79
